GO term: fucosidase activity
Species: Macaca mulatta
Database: Gene Ontology annotations
Description: Catalysis of the hydrolysis of fucosyl compounds, substances containing a group derived from a cyclic form of fucose or a fucose derivative.
Identifier: GO:0015928
Parent terms: is a hydrolase activity, hydrolyzing O-glycosyl compounds
Child terms with annotated genes: alpha-L-fucosidase activity (2)
Aspect: molecular function
Evidence codes: IEA electronic annotation

Genes annotated directly (1):
- FUCA2 (alpha-L-fucosidase 2): enables, IEA

Further genes annotated to more specific terms (1):
FUCA1
